# ABalpaaaa

Organism: Caenorhabditis elegans
Source: Alliance of Genome Resources curated wild-type expression

embryonic cell

Genes expressed here (5):
- hlh-2 (Helix-loop-helix protein hlh-2): (Nematoda Life Stage, immunohistochemistry) PMID:9187144
- pha-4 (Defective pharyngeal development protein 4): (Nematoda Life Stage, in situ reporter) PMID:18587405
- egl-18 (Putative transcription factor egl-18): (Nematoda Life Stage, in situ reporter) PMID:11532911
- pes-1 (Forkhead box protein pes-1): (Nematoda Life Stage, in situ reporter) PMID:8162851
- elt-6 (Transcription factor elt-6): (Nematoda Life Stage, in situ reporter) PMID:11532911

Identifier: WBbt:0006198
Parent terms: is a embryonic cell
